Gene list: TTBK2
Species: Homo sapiens
Database: Harmonizome dataset Pathway Commons Protein-Protein Interactions
Description: tau tubulin kinase 2. This gene encodes a serine-threonine kinase that putatively phosphorylates tau and tubulin proteins. Mutations in this gene cause spinocerebellar ataxia type 11 (SCA11); a neurodegenerative disease characterized by progressive ataxia and atrophy of the cerebellum and brainstem. [provided by RefSeq, Aug 2009] (NCBI Entrez Gene Database, 146057)
Link: http://www.ncbi.nlm.nih.gov/gene/146057
Set type: interacting protein
Association: protein-protein associations from low-throughput or high-throughput protein-protein interaction data
Measurement: association by data aggregation

Genes (492):
AAK1 AAMP ABL2 ACAT1 ACTA2 ACTB ACTBL2 AGL AGO1 AGO2 AHSA1 ALB ALDH3A2 ALYREF ANK2 ANKFY1 AP2A1 AP2M1 ARG1 ASAP3 ATG16L1 ATG3 ATG4B ATG7 ATP5F1A
ATP5F1B ATP6V1G2 AZGP1 BCL2L2-PABPN1 BUB1 BUB1B C18orf32 C1QBP CAD CALR CANX CAPZB CARM1 CASS4 CBL CBLB CCN1 CCT2 CCT3 CCT6A CCT7 CDC5L CDSN CEP164 CHTOP
CKAP4 CKB CLTC CLTCL1 CNBP COPS5 CPSF6 CRK CSTA CTPS1 CTSA CUL3 DAP3 DAZAP1 DDX1 DDX17 DDX21 DDX24 DDX3X DDX5 DDX6 DGAT2L7P DHX15 DHX30 DHX36
DHX9 DLST DNAJA1 DNAJC10 DOK1 DOK7 DPF2 DSG1 DSG4 DSN1 DSP DUT DYNC1LI1 EBNA1BP2 EDC4 EEF1A1 EEF1A2 EEF1B2 EEF1G EEF2 EFTUD2 EIF2AK2 EIF4A1 ELAVL1 ENO1
ENO2 EPRS1 EPS15 ESCO1 EWSR1 EXOSC3 FAU FLG2 FTO FTSJ3 FUS G3BP1 G3BP2 GABARAP GABARAPL2 GAPDH GARS1 GFAP GM2A GPC6 GPI GRB2 GRWD1 GSTP1 GTF3C3
GTPBP4 GUCY2F H1-10 H1-2 H2AC4 H2BC13 H2BC21 H4C6 HACD3 HADHA HADHB HNRNPA0 HNRNPA1 HNRNPA2B1 HNRNPA3 HNRNPAB HNRNPC HNRNPD HNRNPDL HNRNPF HNRNPH1 HNRNPH2 HNRNPH3 HNRNPK HNRNPL
HNRNPM HNRNPR HNRNPU HNRNPUL1 HSD17B10 HSP90AA1 HSP90AA2P HSP90AB1 HSP90B1 HSPA1B HSPA1L HSPA4 HSPA4L HSPA5 HSPA6 HSPA7 HSPA8 HSPA9 HSPB1 HSPD1 HSPE1 HSPH1 HYOU1 IGF2BP1 IGF2BP3
ILF2 ILF3 IMPDH2 INPPL1 IPO5 IRGQ JUP KARS1 KEAP1 KHSRP KRT1 KRT10 KRT13 KRT14 KRT16 KRT2 KRT24 KRT3 KRT31 KRT33B KRT35 KRT5 KRT6A KRT6B KRT6C
KRT71 KRT75 KRT76 KRT77 KRT78 KRT80 KRT82 KRT85 KRT9 KYAT3 LANCL1 LARP1 LGALS3BP LIN7A LLGL1 LMNB1 LRRC15 LUC7L2 LYAR MAP1B MAP4K5 MARS1 MATR3 MCCC2 MDH2
MIF MIS12 MOV10 MPP2 MTPN MYBBP1A NAP1L1 NAP1L4 NBR1 NCBP1 NDC80 NEDD4 NEK9 NFKB1 NIPSNAP1 NIPSNAP2 NOC3L NOM1 NOP2 NPM1 NRF1 NSL1 NUCLEOLIN NUDT1 NUDT21
NUF2 NUP210 NUP88 P4HB PABPC1 PABPC4 PABPN1 PACS1 PAICS PAIP2 PCMT1 PDCD6 PDIA3 PDIA6 PDXK PEBP1 PFN1 PFN2 PHB1 PHB2 PHGDH PIK3R1 PIK3R2 PIK3R3 PKM
PKP1 PLOD1 PLOD3 PLRG1 PMF1 POLR2E PPIA PPP1CC PPP2R1A PPP3CB PRDX1 PRDX2 PRDX3 PRDX4 PRDX6 PRKCI PRKDC PRMT1 PRPF19 PRPF38B PRPF6 PRPH PSPC1 PTBP1 PTEN
PUF60 PURA PWP1 PYGL RAB11FIP5 RAE1 RANBP2 RANBP6 RAPGEF1 RBBP4 RBM28 RBM34 RBM39 RBM4B RBMXL2 RCBTB1 RCN1 RCN2 RFC1 RFC2 RFC4 RO60 RPL10 RPL10A RPL10L
RPL11 RPL12 RPL13 RPL13A RPL14 RPL15 RPL18 RPL19 RPL21 RPL22 RPL23 RPL23A RPL24 RPL27 RPL28 RPL3 RPL30 RPL31 RPL34 RPL35A RPL36 RPL4 RPL5 RPL6 RPL7
RPL7A RPL8 RPLP0 RPLP1 RPLP2 RPS10 RPS11 RPS13 RPS15A RPS16 RPS17 RPS18 RPS19 RPS2 RPS20 RPS23 RPS24 RPS25 RPS3 RPS4X RPS5 RPS6 RPS7 RPS8 RPS9
RPTN RRBP1 RRP1 RSL1D1 RTCB RTRAF S100A9 SAP18 SDHA SEC23A SEC23B SEC24C SERBP1 SERPINB3 SERPINH1 SF3B4 SFPQ SHC1 SLC25A3 SLC25A5 SMARCA4 SMARCB1 SMARCC1 SMARCC2 SMC1A
SNAP29 SNRNP200 SNRNP27 SNRNP70 SNRPA SNRPB SNRPC SNRPD1 SNRPD2 SNRPD3 SNRPE SNRPF SNRPG SOS1 SOS2 SPC24 SPC25 SPTAN1 SPTBN1 SQSTM1 SRSF1 SRSF10 SRSF11 SRSF2 SRSF3
SRSF4 SRSF5 SRSF7 SSB SSBP1 SSR4 STBD1 STIP1 STRAP STRBP SYNCRIP TAF15 TARDBP TBC1D2B TCP1 TFG TGM1 TGM3 THOC6 TIA1 TIAL1 TMC1 TMEM160 TNRC6B TOP1
TRA2A TRAP1 TRIM21 TRIM28 TRIM45 TRIM5 TSLIG3A TSR2 TTBK1 TUBA1C TUBA4A TUBB TUBB1 TUBB4B TUFM TUT4 TXN U2AF1 U2AF2 UBA5 UBA52 UBASH3A UBASH3B UBC UBE2R2
UNC80 VIM VSIG8 WBP2 WDR5 WDR62 WDR77 XRCC5 XRCC6 XRN2 YAE1 YBX1 YBX3 YWHAE YWHAZ ZNF638 ZWINT
